microRNA set: GO0032873 negative regulation of stress activated mapk cascade
Species: Mus musculus
Database: miEAA, miRWalk GO mature

microRNAs (3):
mmu-miR-139-5p, mmu-miR-324-3p, mmu-miR-486a-5p
